Organism: Saccharomyces cerevisiae S288C
Source: Saccharomyces Genome Database phenotype annotations (part 2 of 2)

Genes whose perturbation gives this phenotype, continued:
- DFP4: null, homozygous diploid, competitive growth, 2-fold or greater sensitivity to 4NQO treatment based on a fitness defect (FD) score significance th PMID:34127714
- YDR010C: null, homozygous diploid, competitive growth, 2-fold or greater sensitivity to 4NQO treatment based on a fitness defect (FD) score significance th PMID:34127714
- RAD3: reduction of function, classical genetics PMID:3100912; reduction of function, classical genetics PMID:17248715
- YBR277C: null, homozygous diploid, competitive growth, 2-fold or greater sensitivity to 4NQO treatment based on a fitness defect (FD) score significance th PMID:34127714
- PPH3: null, homozygous diploid, competitive growth, 2-fold or greater sensitivity to 4NQO treatment based on a fitness defect (FD) score significance th PMID:34127714
- SAC3: null, homozygous diploid, competitive growth, 2-fold or greater sensitivity to 4NQO treatment based on a fitness defect (FD) score significance th PMID:34127714
- PGD1: null, homozygous diploid, competitive growth, 2-fold or greater sensitivity to 4NQO treatment based on a fitness defect (FD) score significance th PMID:34127714
- MDM20 (Mdm20p): null, classical genetics PMID:16467477; null, homozygous diploid, competitive growth, 2-fold or greater sensitivity to 4NQO treatment based on a fitness defect (FD) score significance th PMID:34127714
- NPR3: null, systematic mutation set PMID:15469827
- STP22: null, homozygous diploid, competitive growth, 2-fold or greater sensitivity to 4NQO treatment based on a fitness defect (FD) score significance th PMID:34127714
- FYV4: null, homozygous diploid, competitive growth, 2-fold or greater sensitivity to 4NQO treatment based on a fitness defect (FD) score significance th PMID:34127714
- RPN4: null, classical genetics, minimal inhibitory concentration deceased from 1.1 to 0.4 ug/ml PMID:11918814
- POS5: null, systematic mutation set PMID:15469827
- RAD27: null, homozygous diploid, competitive growth, 2-fold or greater sensitivity to 4NQO treatment based on a fitness defect (FD) score significance th PMID:34127714; overexpression, classical genetics, increase in sensitivity to DNA damaging agents including 4NQO PMID:28704715
- CCC2: null, classical genetics PMID:26275420
- YCL007C: null, systematic mutation set PMID:15469827
- SLX4: null, homozygous diploid, competitive growth, 2-fold or greater sensitivity to 4NQO treatment based on a fitness defect (FD) score significance th PMID:34127714
- SAP190 (Sap190p): null, homozygous diploid, competitive growth, 2-fold or greater sensitivity to 4NQO treatment based on a fitness defect (FD) score significance th PMID:34127714
- SCP160: null, homozygous diploid, competitive growth, 2-fold or greater sensitivity to 4NQO treatment based on a fitness defect (FD) score significance th PMID:34127714
- ACA1: null, homozygous diploid, competitive growth, 2-fold or greater sensitivity to 4NQO treatment based on a fitness defect (FD) score significance th PMID:34127714
- CNM67: null, homozygous diploid, competitive growth, 2-fold or greater sensitivity to 4NQO treatment based on a fitness defect (FD) score significance th PMID:34127714
- DIA1: null, homozygous diploid, competitive growth, 2-fold or greater sensitivity to 4NQO treatment based on a fitness defect (FD) score significance th PMID:34127714
- YEL008W: null, homozygous diploid, competitive growth, 2-fold or greater sensitivity to 4NQO treatment based on a fitness defect (FD) score significance th PMID:34127714
- SNQ2: null, classical genetics PMID:7882421; null, classical genetics PMID:20091224; null, homozygous diploid, competitive growth, 2-fold or greater sensitivity to 4NQO treatment based on a fitness defect (FD) score significance th PMID:34127714; 2 more
- ERG4: null, homozygous diploid, competitive growth, 2-fold or greater sensitivity to 4NQO treatment based on a fitness defect (FD) score significance th PMID:34127714
- THO2: null, homozygous diploid, competitive growth, 2-fold or greater sensitivity to 4NQO treatment based on a fitness defect (FD) score significance th PMID:34127714
- SWI4: null, homozygous diploid, competitive growth, 2-fold or greater sensitivity to 4NQO treatment based on a fitness defect (FD) score significance th PMID:34127714
- SHU2: null, homozygous diploid, competitive growth, 2-fold or greater sensitivity to 4NQO treatment based on a fitness defect (FD) score significance th PMID:34127714
- SHE1: null, homozygous diploid, competitive growth, 2-fold or greater sensitivity to 4NQO treatment based on a fitness defect (FD) score significance th PMID:34127714
- JNM1: null, homozygous diploid, competitive growth, 2-fold or greater sensitivity to 4NQO treatment based on a fitness defect (FD) score significance th PMID:34127714
- RAD6: null, classical genetics PMID:3100912; null, homozygous diploid, competitive growth, growth for 5 generations PMID:16121259; null, homozygous diploid, competitive growth, 2-fold or greater sensitivity to 4NQO treatment based on a fitness defect (FD) score significance th PMID:34127714
- SIN4: null, homozygous diploid, competitive growth, 2-fold or greater sensitivity to 4NQO treatment based on a fitness defect (FD) score significance th PMID:34127714
- RPL2A: null, homozygous diploid, competitive growth, 2-fold or greater sensitivity to 4NQO treatment based on a fitness defect (FD) score significance th PMID:34127714
- RAD4: null, homozygous diploid, competitive growth, growth for 5 generations PMID:16121259; reduction of function, classical genetics PMID:17248715; null, homozygous diploid, competitive growth, 2-fold or greater sensitivity to 4NQO treatment based on a fitness defect (FD) score significance th PMID:34127714; 2 more
- RPL40A: null, homozygous diploid, competitive growth, decreased resistance to genotoxic agent 4-NQO at all inhibitory concentrations tested: IC10 (1.894 μ PMID:34843885
- MMS1: null, homozygous diploid, competitive growth, 2-fold or greater sensitivity to 4NQO treatment based on a fitness defect (FD) score significance th PMID:34127714
- CSM2: null, homozygous diploid, competitive growth, 2-fold or greater sensitivity to 4NQO treatment based on a fitness defect (FD) score significance th PMID:34127714; null, homozygous diploid, competitive growth, decreased resistance to genotoxic agent 4-NQO at all inhibitory concentrations tested: IC10 (1.894 μ PMID:34843885
- GIT1: null, homozygous diploid, competitive growth, 2-fold or greater sensitivity to 4NQO treatment based on a fitness defect (FD) score significance th PMID:34127714
- DBF2: null, homozygous diploid, competitive growth, 2-fold or greater sensitivity to 4NQO treatment based on a fitness defect (FD) score significance th PMID:34127714
- GET1: null, homozygous diploid, competitive growth, 2-fold or greater sensitivity to 4NQO treatment based on a fitness defect (FD) score significance th PMID:34127714
- SEC22: null, homozygous diploid, competitive growth, 2-fold or greater sensitivity to 4NQO treatment based on a fitness defect (FD) score significance th PMID:34127714
- PUB1: null, homozygous diploid, competitive growth, 2-fold or greater sensitivity to 4NQO treatment based on a fitness defect (FD) score significance th PMID:34127714
- NBP35: null, heterozygous diploid, competitive growth, decreased resistance to genotoxic agent 4-NQO at all inhibitory concentrations tested: IC10 (1.894 μ PMID:34843885
- YET3: null, systematic mutation set PMID:15469827
- UME6: null, homozygous diploid, competitive growth, 2-fold or greater sensitivity to 4NQO treatment based on a fitness defect (FD) score significance th PMID:34127714
- UBP14: null, homozygous diploid, competitive growth, 2-fold or greater sensitivity to 4NQO treatment based on a fitness defect (FD) score significance th PMID:34127714
- SAW1: null, homozygous diploid, competitive growth, 2-fold or greater sensitivity to 4NQO treatment based on a fitness defect (FD) score significance th PMID:34127714
- ARP5: null, homozygous diploid, competitive growth, 2-fold or greater sensitivity to 4NQO treatment based on a fitness defect (FD) score significance th PMID:34127714
- PSY3: null, homozygous diploid, competitive growth, 2-fold or greater sensitivity to 4NQO treatment based on a fitness defect (FD) score significance th PMID:34127714
- YRR1: null, systematic mutation set PMID:11943786
- CDC10: null, homozygous diploid, competitive growth, 2-fold or greater sensitivity to 4NQO treatment based on a fitness defect (FD) score significance th PMID:34127714
- REV7: null, homozygous diploid, competitive growth, 2-fold or greater sensitivity to 4NQO treatment based on a fitness defect (FD) score significance th PMID:34127714
- FET3: null, homozygous diploid, competitive growth, decreased resistance to genotoxic agent 4-NQO at all inhibitory concentrations tested: IC10 (1.894 μ PMID:34843885
- VPS9: null, homozygous diploid, competitive growth, 2-fold or greater sensitivity to 4NQO treatment based on a fitness defect (FD) score significance th PMID:34127714
- YDR455C: null, homozygous diploid, competitive growth, 2-fold or greater sensitivity to 4NQO treatment based on a fitness defect (FD) score significance th PMID:34127714
- SLT2: null, homozygous diploid, competitive growth, 2-fold or greater sensitivity to 4NQO treatment based on a fitness defect (FD) score significance th PMID:34127714
- RPL20A (60S ribosomal protein eL20 RPL20A): null, homozygous diploid, competitive growth, 2-fold or greater sensitivity to 4NQO treatment based on a fitness defect (FD) score significance th PMID:34127714
- ERG3: null, systematic mutation set PMID:15469827
- SCJ1 (Scj1p): null, homozygous diploid, competitive growth, 2-fold or greater sensitivity to 4NQO treatment based on a fitness defect (FD) score significance th PMID:34127714
- CIK1: null, systematic mutation set PMID:15469827
- PFA4: null, homozygous diploid, competitive growth, 2-fold or greater sensitivity to 4NQO treatment based on a fitness defect (FD) score significance th PMID:34127714
- YDJ1: null, homozygous diploid, competitive growth, 2-fold or greater sensitivity to 4NQO treatment based on a fitness defect (FD) score significance th PMID:34127714; null, classical genetics, hydroxyurea (50mM), increased sensitivity to 4-NQO in the presence of hydroxyurea PMID:36983519
- NPL3: null, homozygous diploid, competitive growth, 2-fold or greater sensitivity to 4NQO treatment based on a fitness defect (FD) score significance th PMID:34127714
- RPD3: null, classical genetics PMID:26218133
- FES1: null, systematic mutation set PMID:15469827
- RAD14: null, homozygous diploid, competitive growth, growth for 5 generations PMID:16121259; null, homozygous diploid, competitive growth, 2-fold or greater sensitivity to 4NQO treatment based on a fitness defect (FD) score significance th PMID:34127714; null, homozygous diploid, decreased resistance to genotoxic agent 4-NQO at low inhibitory concentrations with an IC50 of 0.509 PMID:34843885; 1 more
- VPS28: null, homozygous diploid, competitive growth, 2-fold or greater sensitivity to 4NQO treatment based on a fitness defect (FD) score significance th PMID:34127714
- NAT3: null, classical genetics PMID:16467477
- YOL050C: null, homozygous diploid, competitive growth, 2-fold or greater sensitivity to 4NQO treatment based on a fitness defect (FD) score significance th PMID:34127714
- YML119W: null, homozygous diploid, competitive growth, 2-fold or greater sensitivity to 4NQO treatment based on a fitness defect (FD) score significance th PMID:34127714
- STM1: null, homozygous diploid, competitive growth, 2-fold or greater sensitivity to 4NQO treatment based on a fitness defect (FD) score significance th PMID:34127714
- MMS4: null, homozygous diploid, competitive growth, growth for 5 generations PMID:16121259; null, homozygous diploid, competitive growth, 2-fold or greater sensitivity to 4NQO treatment based on a fitness defect (FD) score significance th PMID:34127714; null, homozygous diploid, decreased resistance to genotoxic agent 4-NQO at low inhibitory concentrations with an IC50 of 1.37  PMID:34843885; 1 more
- MIX17: null, homozygous diploid, competitive growth, 2-fold or greater sensitivity to 4NQO treatment based on a fitness defect (FD) score significance th PMID:34127714
- ARP6 (Arp6p): null, homozygous diploid, competitive growth, 2-fold or greater sensitivity to 4NQO treatment based on a fitness defect (FD) score significance th PMID:34127714
- PAL1: null, homozygous diploid, competitive growth, 2-fold or greater sensitivity to 4NQO treatment based on a fitness defect (FD) score significance th PMID:34127714
- PEP7: null, systematic mutation set PMID:15469827
- DPB3: null, homozygous diploid, competitive growth, 2-fold or greater sensitivity to 4NQO treatment based on a fitness defect (FD) score significance th PMID:34127714
- LSM7: null, homozygous diploid, competitive growth, 2-fold or greater sensitivity to 4NQO treatment based on a fitness defect (FD) score significance th PMID:34127714
- SWM1: null, homozygous diploid, competitive growth, 2-fold or greater sensitivity to 4NQO treatment based on a fitness defect (FD) score significance th PMID:34127714
- MUS81: null, homozygous diploid, competitive growth, growth for 5 generations PMID:16121259; null, homozygous diploid, competitive growth, 2-fold or greater sensitivity to 4NQO treatment based on a fitness defect (FD) score significance th PMID:34127714; null, homozygous diploid, decreased resistance to genotoxic agent 4-NQO at low inhibitory concentrations with an IC50 of 2.42  PMID:34843885
- CCR4: null, homozygous diploid, competitive growth, 2-fold or greater sensitivity to 4NQO treatment based on a fitness defect (FD) score significance th PMID:34127714
- CRD1: null, classical genetics PMID:17702459
- RAD54: null, homozygous diploid, competitive growth, growth for 5 generations PMID:16121259; null, homozygous diploid, competitive growth, 2-fold or greater sensitivity to 4NQO treatment based on a fitness defect (FD) score significance th PMID:34127714
- ELC1: null, classical genetics PMID:17296727; null, homozygous diploid, competitive growth, 2-fold or greater sensitivity to 4NQO treatment based on a fitness defect (FD) score significance th PMID:34127714
- RRN10: null, systematic mutation set PMID:15469827
- SGS1: null, homozygous diploid, competitive growth, growth for 5 generations PMID:16121259; null, classical genetics PMID:21639830; null, classical genetics PMID:24440721; 2 more
- EPO1: null, homozygous diploid, competitive growth, 2-fold or greater sensitivity to 4NQO treatment based on a fitness defect (FD) score significance th PMID:34127714
- VPS65: null, homozygous diploid, competitive growth, 2-fold or greater sensitivity to 4NQO treatment based on a fitness defect (FD) score significance th PMID:34127714
- NPL6: null, homozygous diploid, competitive growth, 2-fold or greater sensitivity to 4NQO treatment based on a fitness defect (FD) score significance th PMID:34127714
- SRO9: null, homozygous diploid, competitive growth, 2-fold or greater sensitivity to 4NQO treatment based on a fitness defect (FD) score significance th PMID:34127714
- IRC4: null, homozygous diploid, competitive growth, 2-fold or greater sensitivity to 4NQO treatment based on a fitness defect (FD) score significance th PMID:34127714
- VPS64: null, homozygous diploid, competitive growth, 2-fold or greater sensitivity to 4NQO treatment based on a fitness defect (FD) score significance th PMID:34127714
- VMS1: null, homozygous diploid, competitive growth, 2-fold or greater sensitivity to 4NQO treatment based on a fitness defect (FD) score significance th PMID:34127714
- IRA2: null, homozygous diploid, competitive growth, 2-fold or greater sensitivity to 4NQO treatment based on a fitness defect (FD) score significance th PMID:34127714
- RAD5: null, homozygous diploid, competitive growth, growth for 5 generations PMID:16121259; reduction of function, classical genetics PMID:18617998; reduction of function, classical genetics PMID:28596989; 1 more
- DCC1: null, homozygous diploid, competitive growth, 2-fold or greater sensitivity to 4NQO treatment based on a fitness defect (FD) score significance th PMID:34127714
- SOH1: null, homozygous diploid, competitive growth, 2-fold or greater sensitivity to 4NQO treatment based on a fitness defect (FD) score significance th PMID:34127714
- WSC2: null, homozygous diploid, competitive growth, 2-fold or greater sensitivity to 4NQO treatment based on a fitness defect (FD) score significance th PMID:34127714
- YGL042C: null, homozygous diploid, competitive growth, 2-fold or greater sensitivity to 4NQO treatment based on a fitness defect (FD) score significance th PMID:34127714
- DIT1: null, homozygous diploid, competitive growth, 2-fold or greater sensitivity to 4NQO treatment based on a fitness defect (FD) score significance th PMID:34127714
- PSY2: null, homozygous diploid, competitive growth, 2-fold or greater sensitivity to 4NQO treatment based on a fitness defect (FD) score significance th PMID:34127714
- TDA5: null, homozygous diploid, competitive growth, 2-fold or greater sensitivity to 4NQO treatment based on a fitness defect (FD) score significance th PMID:34127714
- MRX19: null, homozygous diploid, competitive growth, 2-fold or greater sensitivity to 4NQO treatment based on a fitness defect (FD) score significance th PMID:34127714
- RAD10: null, homozygous diploid, competitive growth, growth for 5 generations PMID:16121259; reduction of function, classical genetics PMID:17248715; null, homozygous diploid, competitive growth, 2-fold or greater sensitivity to 4NQO treatment based on a fitness defect (FD) score significance th PMID:34127714
- FBP26: null, homozygous diploid, competitive growth, 2-fold or greater sensitivity to 4NQO treatment based on a fitness defect (FD) score significance th PMID:34127714
- SIR2: null, classical genetics PMID:26218133
- BEM4: null, systematic mutation set PMID:15469827; null, homozygous diploid, competitive growth, decreased resistance to genotoxic agent 4-NQO at all inhibitory concentrations tested: IC10 (1.894 μ PMID:34843885
- SHS1: null, homozygous diploid, competitive growth, 2-fold or greater sensitivity to 4NQO treatment based on a fitness defect (FD) score significance th PMID:34127714
- VMA7: null, systematic mutation set PMID:15469827
- SAC1: null, systematic mutation set PMID:15469827
- ESS1: conditional, classical genetics, permissive temperature (30°C), 4NQO sensitive; similar results with ess1-A144T PMID:16410768
- SRB2: null, homozygous diploid, competitive growth, 2-fold or greater sensitivity to 4NQO treatment based on a fitness defect (FD) score significance th PMID:34127714
- PRS3 (ribose phosphate diphosphokinase subunit PRS3): null, systematic mutation set PMID:15469827
- CHS5 (Chs5p): null, homozygous diploid, competitive growth, 2-fold or greater sensitivity to 4NQO treatment based on a fitness defect (FD) score significance th PMID:34127714
- RAD1: null, homozygous diploid, competitive growth, growth for 5 generations PMID:16121259; reduction of function, classical genetics PMID:17248715; null, homozygous diploid, competitive growth, 2-fold or greater sensitivity to 4NQO treatment based on a fitness defect (FD) score significance th PMID:34127714; 2 more
- NUP60: null, homozygous diploid, competitive growth, 2-fold or greater sensitivity to 4NQO treatment based on a fitness defect (FD) score significance th PMID:34127714
- NEM1 (Nem1-Spo7 phosphatase catalytic subunit NEM1): null, systematic mutation set PMID:15469827
- ELM1: null, homozygous diploid, competitive growth, 2-fold or greater sensitivity to 4NQO treatment based on a fitness defect (FD) score significance th PMID:34127714
- RAD23: null, homozygous diploid, competitive growth, growth for 5 generations PMID:16121259; null, homozygous diploid, competitive growth, 2-fold or greater sensitivity to 4NQO treatment based on a fitness defect (FD) score significance th PMID:34127714
- VPS45 (Vps45p): null, homozygous diploid, competitive growth, 2-fold or greater sensitivity to 4NQO treatment based on a fitness defect (FD) score significance th PMID:34127714
- HOM6: null, homozygous diploid, competitive growth, 2-fold or greater sensitivity to 4NQO treatment based on a fitness defect (FD) score significance th PMID:34127714
- GEF1: null, homozygous diploid, competitive growth, decreased resistance to genotoxic agent 4-NQO at all inhibitory concentrations tested: IC10 (1.894 μ PMID:34843885
- SNC2: null, homozygous diploid, competitive growth, 2-fold or greater sensitivity to 4NQO treatment based on a fitness defect (FD) score significance th PMID:34127714
- PHO80: null, classical genetics PMID:12077337; null, homozygous diploid, competitive growth, decreased resistance to genotoxic agent 4-NQO at all inhibitory concentrations tested: IC10 (1.894 μ PMID:34843885
- UPA1: null, homozygous diploid, competitive growth, 2-fold or greater sensitivity to 4NQO treatment based on a fitness defect (FD) score significance th PMID:34127714
- SKT5 (Skt5p): null, homozygous diploid, competitive growth, 2-fold or greater sensitivity to 4NQO treatment based on a fitness defect (FD) score significance th PMID:34127714
- DDC1: null, systematic mutation set PMID:15469827; null, homozygous diploid, competitive growth, 2-fold or greater sensitivity to 4NQO treatment based on a fitness defect (FD) score significance th PMID:34127714
- VMR1: null, classical genetics PMID:20846144
- APN1: null, homozygous diploid, competitive growth, 2-fold or greater sensitivity to 4NQO treatment based on a fitness defect (FD) score significance th PMID:34127714
- LSM1: null, homozygous diploid, competitive growth, 2-fold or greater sensitivity to 4NQO treatment based on a fitness defect (FD) score significance th PMID:34127714
- CTF18: null, homozygous diploid, competitive growth, 2-fold or greater sensitivity to 4NQO treatment based on a fitness defect (FD) score significance th PMID:34127714
- ARP8: null, homozygous diploid, competitive growth, 2-fold or greater sensitivity to 4NQO treatment based on a fitness defect (FD) score significance th PMID:34127714
- HUR1 (Hur1p): null, homozygous diploid, competitive growth, 2-fold or greater sensitivity to 4NQO treatment based on a fitness defect (FD) score significance th PMID:34127714
- RAD17 (Rad17p): reduction of function, classical genetics PMID:17248715; null, homozygous diploid, competitive growth, 2-fold or greater sensitivity to 4NQO treatment based on a fitness defect (FD) score significance th PMID:34127714; null, homozygous diploid, competitive growth, decreased resistance to genotoxic agent 4-NQO at all inhibitory concentrations tested: IC10 (1.894 μ PMID:34843885
- SAP30: null, homozygous diploid, competitive growth, 2-fold or greater sensitivity to 4NQO treatment based on a fitness defect (FD) score significance th PMID:34127714
- DIG1: null, homozygous diploid, competitive growth, 2-fold or greater sensitivity to 4NQO treatment based on a fitness defect (FD) score significance th PMID:34127714
- GPN2: conditional, classical genetics, permissive temperature (25°C), increased susceptibility to genotoxic agent 4-NQO PMID:39642114
- SND3: null, homozygous diploid, competitive growth, 2-fold or greater sensitivity to 4NQO treatment based on a fitness defect (FD) score significance th PMID:34127714
- YPL150W: null, homozygous diploid, competitive growth, 2-fold or greater sensitivity to 4NQO treatment based on a fitness defect (FD) score significance th PMID:34127714
- AAT2: null, homozygous diploid, competitive growth, 2-fold or greater sensitivity to 4NQO treatment based on a fitness defect (FD) score significance th PMID:34127714
- ERG6: null, systematic mutation set PMID:15469827; null, homozygous diploid, competitive growth, 2-fold or greater sensitivity to 4NQO treatment based on a fitness defect (FD) score significance th PMID:34127714
- CTF4: null, homozygous diploid, competitive growth, 2-fold or greater sensitivity to 4NQO treatment based on a fitness defect (FD) score significance th PMID:34127714
- CHS6: null, homozygous diploid, competitive growth, 2-fold or greater sensitivity to 4NQO treatment based on a fitness defect (FD) score significance th PMID:34127714
- SIC1: null, homozygous diploid, competitive growth, 2-fold or greater sensitivity to 4NQO treatment based on a fitness defect (FD) score significance th PMID:34127714
- OYE2: null, homozygous diploid, competitive growth, 2-fold or greater sensitivity to 4NQO treatment based on a fitness defect (FD) score significance th PMID:34127714
- TRS85: null, homozygous diploid, competitive growth, 2-fold or greater sensitivity to 4NQO treatment based on a fitness defect (FD) score significance th PMID:34127714
- RPB4: null, systematic mutation set PMID:15469827
- YNL140C: null, homozygous diploid, competitive growth, 2-fold or greater sensitivity to 4NQO treatment based on a fitness defect (FD) score significance th PMID:34127714
- BIM1: null, homozygous diploid, competitive growth, 2-fold or greater sensitivity to 4NQO treatment based on a fitness defect (FD) score significance th PMID:34127714
- HSL1: null, homozygous diploid, competitive growth, 2-fold or greater sensitivity to 4NQO treatment based on a fitness defect (FD) score significance th PMID:34127714
- ARC18: null, homozygous diploid, competitive growth, 2-fold or greater sensitivity to 4NQO treatment based on a fitness defect (FD) score significance th PMID:34127714
- CTF8: null, homozygous diploid, competitive growth, 2-fold or greater sensitivity to 4NQO treatment based on a fitness defect (FD) score significance th PMID:34127714
- TMA46: null, homozygous diploid, competitive growth, 2-fold or greater sensitivity to 4NQO treatment based on a fitness defect (FD) score significance th PMID:34127714
- PAF1: null, homozygous diploid, competitive growth, 2-fold or greater sensitivity to 4NQO treatment based on a fitness defect (FD) score significance th PMID:34127714
- YPR123C: null, homozygous diploid, competitive growth, 2-fold or greater sensitivity to 4NQO treatment based on a fitness defect (FD) score significance th PMID:34127714
- CHL1: null, homozygous diploid, competitive growth, 2-fold or greater sensitivity to 4NQO treatment based on a fitness defect (FD) score significance th PMID:34127714
- SWC5: null, homozygous diploid, competitive growth, growth for 5 generations PMID:16121259

Phenotype: resistance to chemicals: decreased (4-nitroquinoline N-oxide)
Parent terms: is a resistance to chemicals: decreased
